# Dihydrocapsaicin CTD 00000675

Organism: Homo sapiens
Source: Enrichr library DSigDB
Set type: genes related to a drug: targets, kinase assay hits, perturbation signatures and literature links
Resource: http://tanlab.ucdenver.edu/DSigDB/DSigDBv1.0/

Genes (21):
CYP3A4 ERN1 GLS CASP7 CASP4 HSPA5 CYP2C19 DDIT3 MAPK3 CYP2D6 CAT CYP1A2 PLA2G7 ATF4 TP53 CYP2C9 CASP3 MAPK1 EIF2S1 MAP1LC3A CDKN1A
